microRNA set: myoblast migration (GO:0051451)
Species: Homo sapiens
Database: miEAA, GO Annotations indirect mature

microRNAs (93):
hsa-miR-124-3p, hsa-miR-125a-5p, hsa-miR-125b-5p, hsa-miR-126-3p, hsa-miR-129-5p, hsa-miR-135a-5p, hsa-miR-142-3p, hsa-miR-144-5p, hsa-miR-145-5p, hsa-miR-1468-3p, hsa-miR-146a-3p, hsa-miR-146a-5p, hsa-miR-148a-3p, hsa-miR-148b-3p, hsa-miR-185-5p, hsa-miR-192-3p, hsa-miR-193b-3p, hsa-miR-203a-3p, hsa-miR-204-5p, hsa-miR-20a-3p, hsa-miR-2117, hsa-miR-26b-5p, hsa-miR-300, hsa-miR-301a-5p, hsa-miR-301b-5p,
hsa-miR-30b-5p, hsa-miR-3156-3p, hsa-miR-324-3p, hsa-miR-335-5p, hsa-miR-33a-5p, hsa-miR-33b-5p, hsa-miR-340-5p, hsa-miR-345-3p, hsa-miR-3606-3p, hsa-miR-3613-3p, hsa-miR-362-5p, hsa-miR-3667-3p, hsa-miR-3688-3p, hsa-miR-3921, hsa-miR-3940-5p, hsa-miR-4273, hsa-miR-4279, hsa-miR-4301, hsa-miR-4319, hsa-miR-4446-5p, hsa-miR-4482-3p, hsa-miR-4507, hsa-miR-4653-5p, hsa-miR-4662a-5p, hsa-miR-4668-3p,
hsa-miR-4677-5p, hsa-miR-4695-3p, hsa-miR-4732-3p, hsa-miR-4753-5p, hsa-miR-4755-5p, hsa-miR-4766-5p, hsa-miR-5006-3p, hsa-miR-500b-5p, hsa-miR-501-5p, hsa-miR-506-3p, hsa-miR-5093, hsa-miR-511-5p, hsa-miR-513a-3p, hsa-miR-513c-3p, hsa-miR-514a-3p, hsa-miR-514b-3p, hsa-miR-548aj-5p, hsa-miR-548aw, hsa-miR-548c-3p, hsa-miR-548f-5p, hsa-miR-548g-5p, hsa-miR-548x-5p, hsa-miR-580-5p, hsa-miR-584-3p, hsa-miR-584-5p,
hsa-miR-605-5p, hsa-miR-623, hsa-miR-629-5p, hsa-miR-6507-5p, hsa-miR-670-5p, hsa-miR-6728-3p, hsa-miR-6734-3p, hsa-miR-6739-3p, hsa-miR-6740-3p, hsa-miR-6740-5p, hsa-miR-6768-3p, hsa-miR-6817-3p, hsa-miR-6832-3p, hsa-miR-6839-3p, hsa-miR-6873-3p, hsa-miR-7110-3p, hsa-miR-7156-5p, hsa-miR-7159-3p
